Compound: Poriferasterol
Species: Homo sapiens
Database: DSigDB
Evidence: text mining of abstracts

Genes named with it (2):
- IL6 (interleukin 6): PMID 24503502, 24901006, 22071304, 20085279, 23174895
- GYPE (glycophorin E (MNS blood group)): PMID 22298683, 24454688, 24036394, 24036394, 24036394
